Organism: Homo sapiens
Source: Enrichr library DisGeNET
Set type: genes associated with a disease
Resource: https://www.disgenet.org

Genes (182):
ACP5, ADA, ADAMTS13, AHCY, ANP32B, AR, ARHGEF5, ATP6AP1, BCL6, BMI1, CAMP, CASP10, CCL18, CCR3, CCR5, CD19, CD28, CD34, CD40, CD40LG, CD44, CD69, CD70, CD72, CD81,
CD86, CDKN2B, CDR3, CNR2, COMMD3-BMI1, CR2, CRP, CTLA4, CUL9, CX3CR1, CXCL12, CXCL13, CXCL8, CXCR3, CXCR4, CXCR5, DLL1, DNMT3A, DNMT3AP1, DNMT3B, FAS, FASLG, FCGR1A, FCGR2A, FCGR2B,
FCGR2C, FCGR3A, FCGR3B, FCGRT, FGF2, FOXP3, GALC, GATA2, GATA3, GATA4, GP1BA, GP6, GP9, GZMB, HAVCR1, HAVCR2, HES1, HLA-A, HLA-DOA, HLA-DRB1, HLA-DRB3, HOXB4, HPSE, HSPB3, ICOS,
IDO1, IFNG, IGH, IGHJ4, IGHJ6, IGHV3-69-1, IGHV3OR16-7, IKBKG, IL10, IL17A, IL17C, IL17D, IL17F, IL18, IL18BP, IL1A, IL1B, IL1R1, IL1RN, IL2, IL21, IL22, IL23A, IL23R, IL27,
IL2RA, IL2RB, IL33, IL4, IL5, IL6, IL9, ISG20, ITGA2B, ITGB1, ITGB3, KDM6A, KMT2D, KRT20, LEP, LOC102723407, LTA, MAP6, MBD4, MBL2, MBL3P, MIR130A, MIR146A, MIR200C, MIR409,
MPL, MRC1, MRPL28, MS4A1, MSC, NCAM1, NFKB1, NFKB2, NLRP3, NOTCH1, NOTCH2, NR3C1, NRAS, NXT1, PECAM1, PNP, PRB2, PRF1, PRKCD, PTPN22, PTPRC, PYCARD, RBM45, RHD, RO60,
RUNX3, S100A8, SELP, SEMA4D, SEMA6A, SIAH2, SLC3A2, STAT1, STAT3, STS, SUB1, TGFB1, THPO, TIMELESS, TLR4, TNF, TNFAIP3, TNFRSF13B, TNFRSF13C, TNFRSF17, TNFSF10, TNFSF12, TNFSF12-TNFSF13, TNFSF13, TNFSF13B,
TPP2, TRIM21, TSHZ1, TUBB, VDR, VNN1, VWF

Gene list: Immune thrombocytopenic purpura
